# oxidoreductase activity, acting on NAD(P)H, oxygen as acceptor (GO:0050664)

Organism: Rattus norvegicus
Source: miEAA, GO Annotations indirect mature

microRNAs (2):
rno-miR-25-3p rno-miR-92b-3p
